GO term: negative regulation of keratinocyte proliferation
Species: Rattus norvegicus
Database: Gene Ontology annotations
Description: Any process that decreases the rate, frequency or extent of keratinocyte proliferation. Keratinocyte proliferation is the multiplication or reproduction of keratinocytes, resulting in the expansion of a cell population.
Identifier: GO:0010839
Parent terms: is a regulation of keratinocyte proliferation; is a negative regulation of epithelial cell proliferation
Regulates: negatively regulates keratinocyte proliferation
Aspect: biological process
Evidence codes: IEA electronic annotation; ISO sequence orthology; ISS sequence or structural similarity

Genes annotated directly (5):
- Fgfr2 (fibroblast growth factor receptor 2): involved in, IEA; ISO
- Klf9 (KLF transcription factor 9): involved in, ISS; ISO
- Med1 (mediator complex subunit 1): involved in, ISS; IEA; ISO
- Mir125b1 (microRNA 125b-1): acts upstream of, ISO
- Mir125b2 (microRNA 125b-2): acts upstream of, ISO

Genes annotated directly: acts upstream of or within, ISO (7):
- Kdf1 (keratinocyte differentiation factor 1)
- Ctsl (cathepsin L)
- Slurp1 (secreted Ly6/Plaur domain containing 1)
- Cd109 (CD109 molecule)
- Sfn (stratifin)
- Intu (inturned planar cell polarity protein)
- Efnb2 (ephrin B2)

Genes annotated directly: involved in, ISO (5):
- Cask (calcium/calmodulin dependent serine protein kinase)
- Vdr (vitamin D receptor)
- Eppk1 (epiplakin 1)
- Ptprk (protein tyrosine phosphatase, receptor type, K)
- Snai2 (snail family transcriptional repressor 2)
